aorta smooth muscle tissue morphogenesis (GO:0060414)
Mus musculus, miEAA, GO Annotations indirect mature

microRNAs (13):
mmu-miR-466o-3p, mmu-let-7e-5p, mmu-miR-29b-3p, mmu-miR-362-3p, mmu-miR-466q, mmu-miR-329-3p, mmu-miR-466m-3p, mmu-miR-181a-5p, mmu-miR-466f-3p, mmu-miR-124-3p, mmu-miR-5113, mmu-miR-29a-3p, mmu-miR-466i-3p
